L-741,626
Homo sapiens, Harmonizome dataset DGIdb Drug Targets 2026

Link: https://dgidb.org/results?searchType=drug&searchTerms=L-741,626
Set type: drug
Association: protein-drug associations by data aggregation and curation
Measurement: association by data aggregation

Genes (11):
- THPO (thrombopoietin)
- HTR2B (5-hydroxytryptamine receptor 2B)
- MTOR (mechanistic target of rapamycin kinase)
- DRD1 (dopamine receptor D1)
- HTR2A (5-hydroxytryptamine receptor 2A)
- DRD2 (dopamine receptor D2)
- KCNH2 (potassium voltage-gated channel subfamily H member 2)
- IDH1 (isocitrate dehydrogenase (NADP(+)) 1)
- CYP1A2 (cytochrome P450 family 1 subfamily A member 2)
- CYP2D6 (cytochrome P450 family 2 subfamily D member 6 (gene/pseudogene))
- CYP3A4 (cytochrome P450 family 3 subfamily A member 4)
